Synaptic term: synaptic vesicle endocytosis
Species: Homo sapiens
Database: SynGO expert annotations, shown on human orthologs
Identifier: GO:0048488
Parent terms: under synaptic vesicle cycle
Child terms with annotated genes: regulation of synaptic vesicle endocytosis (24); synaptic vesicle budding from presynaptic endocytic zone membrane (1); synaptic vesicle uncoating (3)

Genes annotated directly (43):
- AMPH (amphiphysin): (Intact tissue, Cultured neurons, Genetic transformation, Electron Microscopy, Optical physiology) PMID 11879655; (Intact tissue, Cultured neurons, Genetic transformation, Confocal, Optical physiology) PMID 11879655
- AP1G1 (adaptor related protein complex 1 subunit gamma 1): (Cultured neurons, RNAi / shRNA, Optical physiology) PMID 27534442
- AP2A1 (adaptor related protein complex 2 subunit alpha 1): (Cultured neurons, Genetic transformation, Optical physiology) PMID 35014951; (Intact tissue, Over-expression, Electron Microscopy, Confocal) PMID 23482940
- AP2A2 (adaptor related protein complex 2 subunit alpha 2): (Intact tissue, Over-expression, Electron Microscopy, Confocal) PMID 23482940; (Cultured neurons, Genetic transformation, Optical physiology) PMID 35014951
- AP2B1 (adaptor related protein complex 2 subunit beta 1): (Intact tissue, Over-expression, Electron Microscopy) PMID 11102472
- AP2M1 (adaptor related protein complex 2 subunit mu 1): (Cultured neurons, RNAi / shRNA, Optical physiology) PMID 19321783; (Intact tissue, Over-expression, Electron Microscopy) PMID 11102472
- AP2S1 (adaptor related protein complex 2 subunit sigma 1): (Intact tissue, Over-expression, Electron Microscopy) PMID 11102472
- AP3B2 (adaptor related protein complex 3 subunit beta 2): (Cultured neurons, Antibody, Electron Microscopy, Western blot, Biochemical fractionation, IP + WB/MSMS, pHluorin assay) PMID 24133283
- AP3M2 (adaptor related protein complex 3 subunit mu 2): (Intact tissue, Genetic transformation, Electron Microscopy, unlisted assay type) PMID 15492041
- ARF6 (ARF GTPase 6): (Cultured neurons, RNAi / shRNA, Electron Microscopy) PMID 26731518
- ATP8A1 (ATPase phospholipid transporting 8A1): (Intact tissue, Cultured neurons, Antibody, Genetic transformation, Whole-cell patch clamp, Western blot, Mass-spectrometry, Biochemical fractionation, Confocal) PMID 37723322
- BIN1 (bridging integrator 1): (Intact tissue, Cultured neurons, Genetic transformation, Confocal, Optical physiology) PMID 11879655; (Intact tissue, Cultured neurons, Genetic transformation, Electron Microscopy, Optical physiology) PMID 11879655; (Non-neuronal tissue, Over-expression, Antibody, Wide-field fluorescence, IP + WB/MSMS, Y2H) PMID 9348539
- BTBD8 (BTB domain containing 8): (Cultured neurons, RNAi / shRNA, Antagonist / agonist, Electron Microscopy, Confocal) PMID 29262337
- CANX (calnexin): (Intact tissue, Non-neuronal tissue, Genetic transformation, Electron Microscopy) PMID 21747946
- CAPN2 (calpain 2): (Cultured neurons, RNAi / shRNA, Antagonist / agonist, pHluorin assay) PMID 35318705
- CLTA (clathrin light chain A): (Cultured neurons, Over-expression, Antagonist / agonist, Optical physiology, Confocal) PMID 14985443
- CLTB (clathrin light chain B): (Cultured neurons, Over-expression, Antagonist / agonist, Optical physiology, Confocal) PMID 14985443
- CLTC (clathrin heavy chain): (Cultured neurons, RNAi / shRNA, Optical physiology) PMID 16982422
- CTBP1 (C-terminal binding protein 1): (Cultured neurons, Genetic transformation, Wide-field fluorescence) PMID 32075774
- DIAPH1 (diaphanous related formin 1): (Cultured neurons, RNAi / shRNA, Optical physiology) PMID 28231467
- DNM1 (dynamin 1): (Cultured neurons, Genetic transformation, Electron Microscopy, Optical physiology) PMID 17463283; (Cultured neurons, Genetic transformation, Optical physiology) PMID 21689597
- DNM1L (dynamin 1L): (Cultured neurons, RNAi / shRNA, Electron Microscopy, Optical physiology) PMID 23792689
- DNM2 (dynamin 2): (Cultured neurons, Genetic transformation, Optical physiology) PMID 21689597
- DNM3 (dynamin 3): (Cultured neurons, Genetic transformation, Optical physiology) PMID 21689597
- EHD1 (EH domain containing 1): (Intact tissue, Antagonist / agonist, Electron Microscopy) PMID 21957258
- EPN1 (epsin 1): (Intact tissue, Antagonist / agonist, Electron Microscopy) PMID 18430801
- EPS15 (epidermal growth factor receptor pathway substrate 15): (Intact tissue, Genetic transformation, Optical physiology) PMID 17620409
- EPS15L1 (epidermal growth factor receptor pathway substrate 15 like 1): (Intact tissue, Genetic transformation, Optical physiology) PMID 17620409; (Intact tissue, Genetic transformation, Electron Microscopy, Western blot, Biochemical fractionation, Confocal) PMID 30692166
- FCHO2 (FCH and mu domain containing endocytic adaptor 2): (Intact tissue, Cultured neurons, RNAi / shRNA, Over-expression, Confocal, IP + WB/MSMS) PMID 20448150
- ITSN1 (intersectin 1): (Cultured neurons, Genetic transformation, Optical physiology) PMID 18676989
- PACSIN1 (protein kinase C and casein kinase substrate in neurons 1): (Intact tissue, Cultured neurons, Genetic transformation, Electron Microscopy, Electrophysiology, Optical physiology) PMID 21926968
- PICALM (phosphatidylinositol binding clathrin assembly protein): (Cultured neurons, RNAi / shRNA, Optical physiology) PMID 21808019
- PIK3C3 (phosphatidylinositol 3-kinase catalytic subunit type 3): (Cultured neurons, Antagonist / agonist, Electron Microscopy, pHluorin assay) PMID 35318705
- RAB27B (RAB27B, member RAS oncogene family): (Cultured neurons, Over-expression, Optical physiology) PMID 20926670
- RAB5A (RAB5A, member RAS oncogene family): (Cultured neurons, Over-expression, Confocal) PMID 20956291
- SCRIB (scribble planar cell polarity protein): (Cultured neurons, RNAi / shRNA, Confocal) PMID 19458197
- SGIP1 (SH3GL interacting endocytic adaptor 1): (Cultured neurons, Over-expression, Confocal, IP + WB/MSMS, pHluorin assay) PMID 31053155
- SH3GL2 (SH3 domain containing GRB2 like 2, endophilin A1): (Cultured neurons, Genetic transformation, Over-expression, Electron Microscopy, Optical physiology) PMID 22099461
- SNAP91 (synaptosome associated protein 91): (Cultured neurons, RNAi / shRNA, Optical physiology) PMID 21808019
- SNCA (synuclein alpha): (Cultured neurons, Genetic transformation, Over-expression, Electron Microscopy, Wide-field fluorescence) PMID 25009269
- SNCB (synuclein beta): (Cultured neurons, Genetic transformation, Over-expression, Electron Microscopy, Wide-field fluorescence) PMID 25009269
- STON2 (stonin 2): (Cultured neurons, RNAi / shRNA, Optical physiology) PMID 22727701
- SYNJ2 (synaptojanin 2): (Non-neuronal tissue, Over-expression, IP + WB/MSMS) PMID 11498538

Further genes annotated to more specific terms (28):
BCL2L1, DNAJC6, DGKQ, CXADR, SCAMP5, OPHN1, BLTP1, RAC1, LRRK2, PPP3CB, ACTG1, VPS35, PIP5K1C, SNX9, PPP3CC, SLC2A4, SYT7, SYNJ1, SYT11, VAMP4, ACTB, KCNC3, MYLK, VPS29, HSPA8,
PRKN, ARPC3, PARK7
